Organism: Canis lupus familiaris
Source: Gene Ontology annotations
Aspect: molecular function
Evidence codes: IBA biological aspect of ancestor; IEA electronic annotation

Genes annotated directly (1):
- CHDH: enables, IBA; IEA

GO term: choline dehydrogenase activity
Catalysis of the reaction: A + choline = AH(2) + betaine aldehyde.
Identifier: GO:0008812
Parent terms: is a oxidoreductase activity, acting on CH-OH group of donors
